filopodium assembly
Danio rerio, Gene Ontology annotations

The assembly of a filopodium, a thin, stiff protrusion extended by the leading edge of a motile cell such as a crawling fibroblast or amoeba, or an axonal growth cone.

Identifier: GO:0046847
Parent terms: is a plasma membrane bounded cell projection assembly
Aspect: biological process
Evidence codes: IBA biological aspect of ancestor; IDA direct assay; IMP mutant phenotype; ISS sequence or structural similarity

Genes annotated directly (9):
- amotl2a (angiomotin like 2a): acts upstream of or within, IMP PMID:17293535
- arhgef9b (Cdc42 guanine nucleotide exchange factor 9b): acts upstream of or within, IMP PMID:25584797
- fgd1 (FYVE, RhoGEF and PH domain containing 1): involved in, IBA
- fmnl3 (formin like 3): acts upstream of or within, IMP PMID:25584797
- robo4 (roundabout, axon guidance receptor, homolog 4 (Drosophila)): acts upstream of or within, IDA PMID:16481322
- si:zfos-741a10.3 (si:zfos-741a10.3): involved in, IBA
- spata13 (spermatogenesis associated 13): involved in, IBA
- srgap2 (SLIT-ROBO Rho GTPase activating protein 2): involved in, ISS
- ypel3 (yippee-like 3): acts upstream of or within, IMP PMID:32544203
